Organism: Homo sapiens
Source: Harmonizome dataset GO Cellular Component Annotations 2025
Set type: cellular component
Association: gene-cellular component associations from curated gene annotations
Measurement: association by literature curation

Genes (2):
- DRAP1 (DR1 associated protein 1)
- DR1 (down-regulator of transcription 1)

Set: negative cofactor 2 complex
A heterodimeric protein complex that can stably associate with TATA-binding protein on promoters, thereby preventing the assembly of transcription factors TFIIA and TFIIB and leading to repression of RNA polymerase II transcription. The two subunits, NC2alpha (Drap1) and NC2beta (Dr1), dimerize through histone fold domains of the H2A/H2B type present in the amino termini. (Gene Ontology, GO_0017054)
Link: http://amigo.geneontology.org/amigo/term/GO:0017054
